# abnormal Golgi morphology

Organism: Schizosaccharomyces pombe
Source: PomBase single-locus phenotype annotations

A physical cellular phenotype observed in the vegetative growth phase of the life cycle in which the size, shape, or structure of the Golgi apparatus is abnormal.

Genes whose perturbation gives this phenotype (1):
- apm1 (AP-1 complex subunit mu): apm1delta (deletion, microscopy) PMID:27974503; apm1delta (deletion, cell growth assay) PMID:15047861

Further genes annotated to more specific terms (3):
cfr1, ftp105, spo20

Identifier: FYPO:0000349
Synonyms: abnormal Golgi morphology during vegetative growth
Parent terms: is a abnormal endomembrane system morphology
Child terms with annotated genes: excess Golgi cisternae present (3); abolished Golgi cisternae stacking (1)
